Organism: Rattus norvegicus
Source: miEAA, GO Annotations indirect mature

microRNAs (35):
- rno-miR-98-5p
- rno-miR-18a-5p
- rno-miR-34a-3p
- rno-miR-124-3p
- rno-miR-127-3p
- rno-miR-31a-5p
- rno-miR-24-3p
- rno-miR-190a-5p
- rno-miR-17-5p
- rno-miR-133a-5p
- rno-miR-29a-3p
- rno-miR-146b-5p
- rno-miR-30c-5p
- rno-miR-338-3p
- rno-miR-350
- rno-let-7a-5p
- rno-miR-383-5p
- rno-miR-145-5p
- rno-miR-208b-3p
- rno-miR-93-5p
- rno-miR-135a-5p
- rno-miR-200a-3p
- rno-miR-290
- rno-miR-106b-5p
- rno-miR-107-3p
- rno-miR-146a-5p
- rno-miR-103-3p
- rno-miR-30a-5p
- rno-miR-9a-5p
- rno-miR-34a-5p
- rno-miR-19b-3p
- rno-miR-101a-3p
- rno-miR-30e-5p
- rno-miR-141-3p
- rno-miR-181a-5p

microRNA set: transcription by RNA polymerase II (GO:0006366)
